perphenazine
Homo sapiens, DrugCentral

Targets (16):
- CHRM3 (cholinergic receptor muscarinic 3): pKi 5.733; gpcr
- HTR2C (5-hydroxytryptamine receptor 2C): pKi 6.879; gpcr
- HRH1 (histamine receptor H1): pKi 8.088; gpcr
- DRD2 (dopamine receptor D2): antagonist; mechanism of action; pKi 9.32; gpcr
- ADRA2C (adrenoceptor alpha 2C): pKi 7.07; gpcr
- HTR6 (5-hydroxytryptamine receptor 6): pKi 7.55; gpcr
- ADRA1A (adrenoceptor alpha 1A): pKi 8; gpcr
- HTR7 (5-hydroxytryptamine receptor 7): pKi 7.638; gpcr
- ADRA2A (adrenoceptor alpha 2A): pKi 6.19; gpcr
- KCNH2 (potassium voltage-gated channel subfamily H member 2): pKi 5.462; ion channel
- HTR2A (5-hydroxytryptamine receptor 2A): pKi 8.252; gpcr
- AOX1 (aldehyde oxidase 1): pIC50 7.481; enzyme
- HTR1A (5-hydroxytryptamine receptor 1A): pKi 6.07; gpcr
- DRD4 (dopamine receptor D4): pKi 7.588; gpcr
- DRD3 (dopamine receptor D3): pKi 9.521; gpcr
- ADRA2B (adrenoceptor alpha 2B): pKi 6.979; gpcr
